# PA28-20S proteasome

Organism: Homo sapiens
Source: Harmonizome dataset CORUM Protein Complexes
Set type: protein complex
Association: protein-protein complex associations from curated complexes
Measurement: association by literature curation

Genes (16):
PSMA1, PSMA2, PSMA3, PSMA4, PSMA5, PSMA6, PSMA7, PSMB1, PSMB2, PSMB3, PSMB4, PSMB5, PSMB6, PSMB7, PSME1, PSME2

Link: http://mips.helmholtz-muenchen.de/genre/proj/corum/complexdetails.html?id=192
